Phenotype: wing nerve
Species: Drosophila melanogaster
Database: FlyBase phenotype annotations (phenotypic class, or the anatomical structure affected)
Description: Nerve of the adult wing. These nerves carry sensory fibers from the sense organs of the wing, and eventually feed into the anterior dorsal mesothoracic nerve (Power, 1948; Palka et al., 1979; Court et al., 2020).
Identifier: FBbt:00004080
Parent terms: is a mesothoracic nerve; part of adult mesothoracic segment
Child terms with annotated genes: combined L1-L3 nerve (1); marginal nerve (5)

Genes whose perturbation gives this phenotype (14):
- ACOX1 (acyl-CoA oxidase 1): Acox1<CR00998-TG4.1> PMID:32169171
- Ask1 (Apoptotic signal-regulating kinase 1): Ask1<MI02915> PMID:33296670
- cac (cacophony): cac<K> (somatic clone) PMID:33296670; cac<F> (somatic clone) PMID:33296670
- CG8814 (uncharacterized protein): Acbp7<EY12940> (adult stage) PMID:39271061
- drpr (draper): drpr<Δ5> (somatic clone) PMID:33296670
- gammaCOP (Coat Protein (coatomer) gamma): γCOP<10> (adult stage, somatic clone) PMID:37498742
- hep (hemipterous): hep<r75> PMID:33296670
- hiw (highwire): hiw<ΔN> (somatic clone) PMID:33296670
- lic (licorne): lic<G0252> PMID:33296670
- Mkk4 (MAP kinase kinase 4): Mkk4<e01485> PMID:33296670
- N (Notch): N<Ax-P8>; N<Ax-71d> PMID:2209462
- Sar1 (Secretion-associated Ras-related 1): Sar1<11-3-63> (adult stage, somatic clone) PMID:37498742
- Sarm (Sterile alpha and Armadillo motif): Sarm<E1170A> (somatic clone) PMID:33296670; Sarm<896> (somatic clone) PMID:33296670
- slpr (slipper): slpr<BS06> PMID:33296670

Further genes annotated to more specific terms (6):
alphaCOP, Atg16, Atg5, Atg8a, Lis-1, Rubicon
